Factor: insv (insensitive)
Organism: Drosophila melanogaster
Source: ChIP-Atlas target genes
Method: ChIP-seq peaks within 1 kb of the transcription start site, averaged over public experiments; at most 1,000 genes are listed

Genes ranked by mean peak score (1000):
ORY, mRpL13, CG10602, alpha-Est1, CG4174, CG13380, Np, PpV, timeout, CG34308, GstZ1, Hacd2, lobo, CG33144, Ac76E, Uba1, tko, VhaAC45, Gnptab, lace, Fitm, AlaRS-m, eIF2Bepsilon, Ocrl, opa,
PH4alphaEFB, mRpL40, CG32104, CG9922, Diedel, CG2310, mldr, Rpt4, Alg3, tun, CG8249, Kap3, CG34348, fng, Chmp1, r-l, dmrt93B, Syngr, CG30484, Vinc, bi, CG3548, ATPsynF, Abl, Hmt-1,
SPoCk, rgr, Lnpk, spir, Dpm3, CG8128, ArfGAP1, Sox21b, shtd, CG6299, CG6294, pdm2, tacc, CG1789, TAF1C-like, MESK2, qkr54B, Tes, Dpit47, Adf1, Sgt1, Prosap, kug, caup, CG18343,
p38b, CG9008, CG9171, erm, Fer3, CG10561, CG43693, rdx, Pglym78, CG11882, dlg1, Tim8, bol, l(3)76BDm, asf1, Hsp60A, trsn, Pef, spin, CG3603, Prat, fal, Tmf, CG14435, sd,
PGRP-LE, roh, eIF2Bdelta, CG30414, oaf, Slh, aurB, Stam, GramD1B, mid, wgn, alc, CG8788, CG44286, mop, Trpm, Fpgs1, CG11178, HPS1, Ciao1, Actn3, CG11629, H15, gol, Tfb5,
Rtnl1, CG31917, Pdrg1, Pal1, Mef2, ham, Orp8, RpL26, CG3902, Moe, smg, CG5087, sqh, dtn, CG6761, CG16711, pnr, scaf6, Papst2, C3G, RpL41, NaCP60E, Naa60, Scsalpha2, Dys,
Ypel, ATPsyndelta, Phb2, CG1907, Tis11, Hr39, rg, Camta, CG15465, Ets96B, CG5805, Lst8, Ptp10D, Tsp39D, Rfx, CG6044, r, Nemp, CG3529, HDAC4, CG15743, foxo, CG9917, CG32579, pod1,
CG34404, fand, CG6191, CG45088, dar1, Hr78, capt, Tango14, Ufd4, Cerk, garz, CG8841, Targ2, Targ1, CG10512, mdy, CG10222, EndoB, Tnpo-SR, Snapin, HemK2, enc, Polr3A, CG5532, CG11300,
LanB2, snz, CG10804, CG10802, PyK, Polr3F, unk, l(1)G0289, Rrp46, Irp-1B, Fmr1, csw, PSMG1, CG10979, HSPC300, CG3163, CG17698, fne, CG30291, Vha13, Nup58, beat-Ia, CG42697, CG10927, MAPk-Ak2,
CG42699, Rac1, Nup44A, Acat2, ACC, Dcr-2, CG30380, CG30379, Gclc, tkv, Evi5, Sec61gamma, CG12237, caps, Vha55, CG3156, CG18273, metro, Snx3, CG13228, CG13218, Cpsf6, g, ps, mnb,
CG34417, Pp1-87B, NANS, ana2, CG13751, ric8a, Pgant2, Myo10A, Meltrin, Ugt36A1, Lmpt, RpS5a, Chchd2, Alg10, Plod, gry, CG32276, CG14966, CG9289, CG8892, CG34126, Sik3, CG42855, Tnks, RASSF8,
mtgo, rtv, Dlic, cic, CG6966, ValRS, Kdm4B, l(1)G0020, Rx, jagn, CG2082, E(spl)m4-BFM, Flo2, CG32590, CG4593, CG3032, Grx5, homer, Liprin-alpha, sktl, gkt, Mad, chk, CG45092, Spx,
Rbcn-3A, MICAL-like, FipoQ, CG11267, ct, Vha36-1, CG8187, rdgA, Socs16D, Svil, psidin, PIG-L, Rbfox1, e(r), KLHL18, GCC185, Pgant5, CG5828, CG6420, CG14244, Acat1, sens-2, CG6428, CG42271, CG4853,
RpL34b, CG34117, CSN4, CG8726, CG2841, scrib, pcm, ND-18, Nadsyn, CanA-14F, CG13014, Tace, CG34298, CG11655, Unc-115a, Pax, CG13085, Alp12, CG8159, sofe, CG2186, D19A, CG7386, Tmem18, Dyb,
DUBAI, Ndae1, nuf, nan, Rpn7, AP-2mu, ohgt, CG12811, Vps2, Exo84, CG31688, l(3)L1231, CG3505, mRpS21, Droj2, CG8132, rau, Kr-h1, CG45075, CG9331, mRpS26, CG13698, mRF1, CG9426, Aldh-III,
CG9992, Indy, muc, CG18418, ND-ASHI, Fum1, eIF2Bgamma, tsh, SNF4Agamma, ush, CG14671, CG12746, pico, Nup205, blw, CG42260, Tim10, Ppcdc, CG42497, CG42496, ClpX, Cdc42, Ctr1B, Coq2, sas,
CG4239, RpS26, fln, Nca, CG7646, Manf, CG14879, Desat1, CG46427, CG17207, Pcd, CG34296, spri, Sema2b, Hcs, HDAC3, CG45100, Su(z)2, flw, Psf3, svp, CG15211, SMC1, Hsp68, Unc-76,
CG16903, repo, CG15356, side-V, Antp, Adar, sim, hop, Lim3, RpS21, CG2991, CG32767, cib, Ank2, Hsl, Ate1, nclb, CG30016, CG30015, CG31626, eRF1, Archease, CG42671, CycE, ncd,
ca, Pomp, ix, CG12384, ND-49, Ephrin, Sar1, atl, Wsck, Orai, ana3, CG8839, sni, Trxr1, Vha16-1, Pak, Gbeta5, CG18262, Non2, Mrtf, Ugt316A1, Sfxn2, CG42544, swa, Marf,
Gs2, krz, CG3104, lbl, lbe, CG31121, CG11069, ewg, CG3777, Orc2, Kots, CG10738, nub, CG8728, Stat92E, Ntan1, MBD-like, AP-1mu, Tlk, Zw, RhoBTB, Ide, DPCoAC, CG5180, Tomosyn,
Dhc64C, LeuRS-m, SelT, clu, CG8441, JMJD7, CG11248, Als2, bero, CG14400, lin-28, Hmbs, CG2211, endos, CG6650, Vps24, Suv3, plum, puml, hdly, TTLL12, twi, Wdr24, IntS11, nolo,
sick, coro, CG32447, CG34277, CG31542, mei-P26, Phm, Pask, GILT1, Cat, klar, insv, Elba2, Nuak, CG7556, CG7453, Nadk2, hebe, CG1663, CG8617, Crtc, Jon74E, Ack-like, yuri, ss,
Slu7, Pkc98E, Rpt3, CG11122, Cog4, CG6144, CG1575, pio, noi, Vha26, CG42342, CG13430, BORCS7, CG15011, CG1309, mub, Rgl, Ebp, dachs, BORCS6, pan, Swip-1, EMC5, Alh, sgl,
CRMP, CG4660, Fili, MrgBP, Ggamma1, vas, solo, TfIIS, CG15888, spi, sr, Myo31DF, CG6094, ssh, Nmnat, ZnT41F, RpS15, CG4927, HP1D3csd, spg, Apc, CG8321, chinmo, HisRS, Bx,
scu, Swt1, RhoGDI, CG8004, egl, CG13560, RpLP2, CG42748, Crag, CG12659, msn, RpL8, CG3719, CG32813, UGP, Svip, Surf1, Uqcc1, CG4238, Polr1D, brat, osa, Pxt, nvy, Pi4KIIalpha,
koko, Wdr37, stan, zf30C, Ilk, Trmt112, lilli, NTPase, eas, tou, Su(Tpl), fax, trbd, dmt, Pp2B-14D, CG11858, Kdsr, CkIIalpha-i3, AGO1, CG14511, Socs36E, CG17681, CG5004, t, Ugt302C1,
Uba2, Cds, p130CAS, D19B, CG43293, PNPase, Gprk2, wrd, CG44403, CG30178, Fer2, CG2258, Prosalpha5, Fibp, Deaf1, Chc, l(3)04053, CG7369, wds, CG13760, stwl, tey, Kap-alpha1, Ccdc58, CG34116,
CG14104, CG10939, Surf4, PPP4R2r, CG31301, CG2887, Grasp65, subdued, ced-6, CG13287, chas, Rab9, roq, eIF3j, 312, Actbeta, Abd-B, sud1, PIG-S, CG11168, rudhira, CG1578, GluRS-m, CG14669, Pgant9,
CG7222, CG12341, Prp16, CG11590, Dph1, CG9391, retn, dpy, CG42688, CG17568, dnc, stck, mex1, CG13454, Sec31, Scamp, Ahcy, Rala, EMC3, Dpy-30L1, Cad74A, c11.1, mys, fs(1)h, bs,
pum, mRpL41, CG8079, Cpr47Ee, mbl, CG6040, CG13896, Pdk1, Caf1-180, Sugb, Sh3beta, mtSSB, CG31789, CG10413, eEF2, CG14441, CG12009, Xpd, LSm1, Btk, ck, CG33679, Klc, CG10984, CG15362,
mRpS23, CenG1A, pasi1, yrt, prage, CG10543, lz, Sema2a, CG10734, Gbeta76C, CG8765, mRpL3, Tom, Ir60e, CG13585, dpr5, Egfr, CG30289, CHES-1-like, bun, Cph, Hers, CG42340, CG3918, EcR,
UQCR-Q, THADA, Oda, ZnT86D, RpL30, Ptp61F, CG43867, alpha-PheRS, CG2129, Pfrx, out, CG43711, spdi, CG13365, grh, fwe, Dlg5, CkIIalpha-i1, CG4970, tio, CG42788, Coa8, CG14818, CG7627, CG43191,
128up, CG5819, Rbpn-5, mod, Gem2, DCTN6-p27, Pk34A, CG3184, CG42580, InR, scb, Klp64D, Cyt-c1, sgll, CG2993, Gga, ana1, CG13623, su(Hw), Polr2I, CG7059, CAH8, siz, CG10581, CG42514,
LysB, CG17977, CG12769, CG11050, nxf4, Sap-r, wg, Gdi, Nf-YB, CG10462, Obp84a, C1GalTA, alien, CG8468, CG18661, TyrRS, CG33158, CG11378, ppk27, papi, CG1764, CG1622, Sfp65A, shd, Lac,
obst-B, CCT5, Cpr, SP1173, CG8188, loco, GILT2, mth, Ptpmeg, His4:CG33909, His4:CG33905, His4:CG33903, His4:CG33901, His4:CG33889, His4:CG33887, His4:CG33885, His4:CG33883, His4:CG31611, His3:CG33866, His3:CG33863, His3:CG33860, His3:CG33857, His3:CG33854, His3:CG33851, His3:CG33848,
His3:CG33845, His3:CG33842, His3:CG33839, His3:CG33836, His3:CG33833, His3:CG33815, His3:CG33812, His3:CG33809, His3:CG33806, His3:CG33803, His3:CG31613, Cirl, CG8642, vg, aru, grsm, CG14384, drl, ens, CG13056, shot, Asator, Sec16, Cbl, CG1824,
pit, Fadd, Fdh, CG4596, kst, GCS2alpha, Drsl6, w, SerRS, CG9825, CG17260, goe, pira, CG1146, ara, Moca-cyp, Gfat2, twf, PVRAP, Abi, Snp, CG43102, Xrp1, GEFmeso, Tollo,
SP555, CG14042, par-6, Remo, Pvf3, bru1, AP-1gamma, Drsl1, CG1640, asl, alph, CG31041, htk, Spc105R, TER94, Rubicon, pyd, orion, CG11134, His3:CG33830, His3:CG33827, His3:CG33824, His3:CG33821, His3:CG33818, CG13501,
hh, CG7840, CG34250, mtd, Lnk, CG17097, Cdc14, Fer1, Rpn9, Hmgcr, Trl, CG42507, CstF64, CG31224, Jupiter, CG14710, snRNP-U1-70K, lms, RhoGEF3, tej, dpr16, ttk, nemy, CG42662, esn,
mew, CG15742, dgt1, CG30389, Trx2, sll, ro, T48, Try29F, CG42354, CG42353, CG6470, CG8785, AdamTS-B, RpS29, PhKgamma, fuss, PDZ-GEF, Phb1, DCTN2-p50, CG8272, E(spl)m2-BFM, CG4293, Appl, CG13300
